angiostatin binding
Macaca mulatta, Gene Ontology annotations

Binding to angiostatin, a proteolytic product of plasminogen or plasmin containing at least one intact kringle domain, and which is an inhibitor of angiogenesis.

Identifier: GO:0043532
Parent terms: is a protein binding
Aspect: molecular function
Evidence codes: IEA electronic annotation

Genes annotated directly (3):
- AMOT (angiomotin): enables, IEA
- ATP5IF1 (ATP synthase inhibitory factor subunit 1): enables, IEA
- ATP5F1A (ATP synthase F1 subunit alpha): enables, IEA
